Organism: Homo sapiens
Source: Harmonizome dataset TargetScan Predicted Nonconserved microRNA Targets
Set type: microRNA
Association: target gene-microRNA associations predicted using nonconserved miRNA seed sequences
Measurement: association by computational motif search

Genes (49):
TCEA3, SH3BGR, NDUFS3, XPNPEP3, PLXNB3, ZNF175, SIRT3, CACNG8, PHLDA2, RNASEH2C, NDFIP1, ESRRB, CPN2, ASAP1, GRIK3, HGH1, SUSD2, SPNS2, ATXN3, ZIK1, AFAP1, ZC3HAV1, MATCAP1, SACM1L, SHF,
SEMG1, PNPO, RSL24D1, RIMBP3C, RIMBP3, IRX5, PITX1, CFC1, H2BC21, RIMBP3B, DDX31, CCR5, SEC22C, SLC25A12, HABP2, GNB4, SLC37A4, STRN, DDN, METTL16, HSD11B1L, SLC66A2, GNL1, TKFC

Gene set: hsa-miR-524-3p
Link: http://www.targetscan.org/cgi-bin/targetscan/vert_70/targetscan.cgi?mirg=hsa-miR-524-3p
